lyase activity
Homo sapiens, Gene Ontology annotations

Catalysis of the cleavage of C-C, C-O, C-N and other bonds by other means than by hydrolysis or oxidation, or conversely adding a group to a double bond. They differ from other enzymes in that two substrates are involved in one reaction direction, but only one in the other direction. When acting on the single substrate, a molecule is eliminated and this generates either a new double bond or a new ring.

Identifier: GO:0016829
Parent terms: is a catalytic activity
Child terms with annotated genes: protoporphyrin ferrochelatase activity (1); carbon-carbon lyase activity (54); carbon-oxygen lyase activity (80); carbon-nitrogen lyase activity (12); carbon-sulfur lyase activity (15); phosphorus-oxygen lyase activity (29); protein-DNA covalent cross-linking activity (1)
Aspect: molecular function
Evidence codes: IDA direct assay; IEA electronic annotation; ISS sequence or structural similarity

Genes annotated directly (3):
- HMGB1 (high mobility group box 1): enables, IDA PMID:17803946
- POLB (DNA polymerase beta): enables, IDA PMID:16600869
- PTGES2 (prostaglandin E synthase 2): enables, IDA PMID:17585783; ISS; IEA

Genes annotated directly: enables, IEA (9):
- DERA (deoxyribose-phosphate aldolase)
- NEIL1 (nei like DNA glycosylase 1)
- FH (fumarate hydratase)
- GLDC (glycine decarboxylase)
- HOGA1 (4-hydroxy-2-oxoglutarate aldolase 1)
- MOCOS (molybdenum cofactor sulfurase)
- HACL1 (2-hydroxyacyl-CoA lyase 1)
- NPL (N-acetylneuraminate pyruvate lyase)
- ACOD1 (aconitate decarboxylase 1)

Further genes annotated to more specific terms (183):
ACMSD, ACO1, ACO2, ADCY1, ADCY10, ADCY2, ADCY3, ADCY4, ADCY5, ADCY6, ADCY7, ADCY8, ADCY9, ADSL, ALAD, ALDOA, ALDOB, ALDOC, ALKBH1, ALOX15, ALOX5AP, ALOXE3, AMD1, APIP, ASL,
AUH, AZIN1, AZIN2, BCKDHA, BKGD, CA1, CA10, CA11, CA12, CA13, CA14, CA2, CA3, CA4, CA5A, CA5B, CA5BP1, CA6, CA7, CA8, CA9, CBS, CD38, CDYL, CENPV,
CENPVL1, CENPVL2, CENPVL3, CHAC1, CHAC2, CLYBL, COQ4, CSAD, CTH, CYP1A1, CYP1A2, CYP1B1, CYP2S1, DCPH1, DDC, DDT, DGLUCY, ECHDC1, ECHDC2, ECHDC3, ECHS1, EHHADH, ENO1, ENO2, ENO3,
ENO4, ENOSF1, ETNPPL, FAHD1, FASN, FECH, FTCD, GAD1, GAD2, GADL1, GATD1, GGACT, GGCT, GGCX, GLO1, GMDS, GOT1, GSTM4, GUCY1A1, GUCY1A2, GUCY1B1, GUCY1B2, GUCY2C, GUCY2D, GUCY2F,
HACD1, HACD2, HACD3, HACD4, HADHA, HADHB, HAL, HCCS, HDC, HMCES, HMGA1, HMGA2, HMGCL, HMGCLL1, HSD17B4, HTD2, IREB2, KYAT1, KYAT3, L3HYPDH, LTC4S, ME1, ME2, ME3, MGST2,
MGST3, MLYCD, MOCS1, MVD, NAXD, NEIL2, NEIL3, NPR1, NPR2, NTHL1, ODC1, OGDH, OGG1, PAICS, PAM, PARK7, PCBD1, PCBD2, PCK1, PCK2, PDXDC1, PDXDC2P, PISD, POLG, POLL,
POLQ, PPCDC, PTGIS, PTS, RNASE1, RNASE2, RNASE4, RNASE8, RNASET2, RPS3, SCLY, SDS, SDSL, SGPL1, SHMT1, SHMT2, SRR, TBXAS1, TGDS, TKFC, TPI1, TSEN2, TSEN34, TYW1, TYW1B,
UMPS, URAD, UROC1, UROD, UROS, UXS1, XRCC5, XRCC6
